Organism: Homo sapiens
Source: Enrichr library CCLE Proteomics 2020
Set type: proteins with high abundance in a cell line or tissue by mass spectrometry
Resource: https://portals.broadinstitute.org/ccle

Genes (574):
EMC4, MTG1, DDX5, NOTUM, ABCB7, ENTPD8, DNAJA3, MORF4L2, ARHGAP23, PCYOX1, GOSR1, NKD1, ATP13A2, CCDC86, MANBA, HS3ST1, TSPYL1, SF3B3, NOP53, ANKK1, TFAP4, API5, TRA2B, FAHD2B, INTS15,
DHRS13, CISD3, HINT2, NOMO2, ADD2, RUBCNL, PTPRA, SDK2, ILF2, RELL1, KDM2B, ORC1, ALKBH7, SOX1, PSIP1, LRRC17, PAOX, ADD1, MECP2, STX5, SFI1, TBX2, ACSS3, JPH1, HIBCH,
GTPBP8, ATP5PB, HP1BP3, MGAT1, UBXN6, FBXL6, RBM19, MBLAC2, PIGA, ODF2, ZNF385B, MACROH2A1, GSTA4, PEX12, RBMX, SENP1, SEC63, LSG1, LETM1, H2AC21, AP4B1, SORL1, DPH1, AFG1L, SLC16A1,
PHLDB3, TUT1, SMU1, PCYOX1L, GSTA5, ALDH3A1, PELI2, MAN1A1, KAT7, FER1L5, SLC25A4, CLK2, SYT7, PHGDH, DKC1, TBC1D16, PLXNB3, CYP20A1, RRS1, RBMXL1, TOMM20, RLF, TMCC1, PABPC4, PWWP2A,
LYRM1, DDX41, THOC5, ZNF740, SRP14, XXYLT1, ADO, PIPOX, KITLG, RBM12B, ENTPD3, MAN1C1, NDUFS7, CNNM3, APOOL, SLTM, C5orf24, USE1, MTNAP1, H1-5, CPLX2, TOE1, PIGX, TUBB2B, CES1,
MTHFR, MIOS, TMEM129, MAN2A1, USP7, SCML2, SGPL1, RBMY1B, POLR1A, TMEM87A, RPP14, NDUFA6, COMTD1, CYFIP2, YTHDC1, HTRA1, GDAP2, NSMCE1, DNAH5, RBIS, PTBP1, TFAM, VWA2, NSD3, MTHFSD,
CDK11A, BRPF1, XPC, TIMM23, MEN1, ETFRF1, ERI3, H1-4, KAT5, ALYREF, LYPLAL1, TICAM2, MRPL35, PCDH19, SLC25A46, RCC2, MTRFR, PHF20L1, KRI1, AP5M1, SAP30L, L3MBTL2, CHL1, CACTIN, DDX39A,
NRCAM, SLC25A33, TDG, ACAA2, COQ7, RAB24, TTC14, POLR2A, RFK, IGSF8, H2BC1, ZNF593, SRRM2, TOMM5, VPS13A, NPHP4, GGH, DGUOK, VSNL1, LYRM2, NIPSNAP1, LMNB2, ABCA7, LYRM4, RSL1D1,
COX20, BRD9, ECI1, GAK, CPD, TMEM167A, BRD1, TMOD2, RAB6A, UTP6, TIMM44, NAV2, CEP57, CCDC59, SPEN, PTPRE, TADA1, FREM2, RDH11, BMS1, TMEM209, AKR1D1, PPT1, CISD2, SAFB,
TRANK1, RUSF1, SLC25A3, LMAN2L, ERVMER34-1, MME, ZNF512, ATAD2B, RRP36, CCDC167, WDR3, COMMD3-BMI1, KDM5B, MTX3, SLC38A7, DEDD, SLC4A11, PDCD7, ZFR, BLMH, MLEC, ALG3, RBM39, TASOR2, TNK1,
EPC1, HYOU1, KCTD16, SPG11, FGFRL1, DNMT3B, ADAP2, EBAG9, UQCC6, LONP1, EOLA2, GOLIM4, FAM32A, EARS2, GDAP1, CERS5, TBC1D24, PRPF38A, FAM120B, GGNBP2, TAPT1, APTX, HSDL1, BRWD1, MRPL47,
DGLUCY, SACK1F, ALG9, SMS, DHODH, CASZ1, UROD, SSR4, MORF4L1, TMEM222, ATAD3A, ERAP1, POU3F2, MTERF1, EIF2B3, CA8, ABCC5, SENP3, ATP5MG, NNT, HNRNPUL2, CCAR2, MMACHC, HK2, ADNP2,
SNRK, NEMP1, CDT1, NCLN, FBLL1, COA1, PHIP, RRAGD, ATP5F1A, H2AZ2, TTC8, BNIP1, HSD17B12, NMNAT3, MRPL27, DNAJC19, CNNM4, SYK, GOT2, MYO3B, MTCH2, SLC8A1, CENATAC, TRMT11, STAG1,
ZFYVE26, MPC2, YEATS4, SERPINI1, UBIAD1, TIMM17A, MRPL20, CDC50A, KEAP1, TGFB2, MUC19, PRF1, TESK1, PTBP3, TXNL4B, KCNMA1, NUDT16L1, SLC37A4, PROX1, CIRBP, ZRSR2, RRN3, H1-6, TBC1D31, THOC2,
INHBE, NKX2-5, UTP23, INPP5K, DPYSL3, PLPP6, STT3A, MUTYH, RARS2, F13A1, GTF3C5, CBX2, DAAM2, ZNF148, PTPMT1, NKAP, MCL1, NDUFA9, GNG10, DNAJC11, DTNB, TENT2, PTK7, F2, MRM2,
PDP2, ZNF268, MBD1, FMN2, KDM4A, VDAC2, RFX7, YAF2, TMEM115, SV2A, ACTR6, SDAD1, HPCAL4, ATP5MK, RCL1, RRAGC, GAREM1, RPF2, NAT10, ILF3, KRR1, DISC1, CTCF, MAOB, NOP58,
AKR1A1, PES1, BEND3, FBXO38, TMEM132A, TMEM259, GAR1, ATAD3B, FIGN, MANEA, ARMC1, TERF1, JAGN1, SMARCD1, RPS27A, CADPS, CCRL2, SENP2, KPNA1, ZNF121, MPV17L2, ATRX, POGLUT1, SCNN1A, ELAVL1,
ISG20L2, CANX, PRDX1, DDX55, NIFK, TAMM41, CSTF3, ATP5F1C, HNRNPU, TEC, H1-2, USP42, FBXO11, MAGEA4, MTHFS, TERF2, ACAD8, KANSL3, AKR1C2, HNRNPR, THSD4, MRPL24, TSPAN5, POU3F3, THOC1,
MTMR2, PREB, EMC2, CCNL1, TMED1, XAB2, TRPC1, SMIM20, AMOT, GLG1, RIC8B, SLC6A9, SEC22B, ANKRD16, TMPO, SDHD, FYTTD1, MRTO4, PDSS1, DDX21, TIMM29, PIGM, SH3BP4, DCXR, SCYL3,
SOX2, CNNM1, SPNS1, ATAD1, CCDC175, INTS4, NDUFAF6, CISD1, SNRPA, GTF3C1, GCNT1, PDPR, MAGEA8, EMSY, SFT2D3, SUPV3L1, ERN2, SUCLA2, DERL1, NDUFAF4, VDAC1, ING2, SCAF4, RAB6C, KLF4,
ATAD3C, CCAR1, U2SURP, TNFRSF6B, GPR155, PEX2, PRPF38B, PPP2R5C, RRAGB, FECH, SNX25, MAP2K6, THEMIS, NOP16, RABGAP1L, PTDSS1, TFCP2, HK3, NOP56, KNOP1, RMDN3, MRPL48, CNNM2, MLC1, MCUR1,
SLC7A1, SMARCB1, TMEM184C, RBM34, SDF2, MACROH2A2, SRCAP, ZMPSTE24, PAXBP1, FBXL20, INTS9, B3GALNT2, FGL2, LGALSL, SLC25A12, EIF2B5, RBP1, GTF3C4, SZT2, IDUA, PNO1, SELENOK, SLC25A36, ARID1B, GNL3L,
TAFAZZIN, MRPL18, AP5Z1, PTPRZ1, MTFR1, PRP4K, SMC1B, CEMIP, MTO1, LMF1, CADM3, DMAP1, FBXO28, TRAP1, CTDSPL2, LARS2, WARS2, DHX9, TM9SF4, DLL3, ZNF346, SLC25A52, KDM5A, SENP5

Set: NCIH520 LUNG TenPx10
